anaplastic thyroid carcinoma
Rattus norvegicus, Rat Genome Database disease ontology annotations

A thyroid gland carcinoma that is composed of undifferentiated cells.

Identifier: DOID:0080522
Synonyms: anaplastic thyroid cancer; anaplastic thyroid cancers; anaplastic thyroid carcinomas; thyroid gland anaplastic carcinoma; thyroid gland undifferentiated (anaplastic) carcinoma
Parent terms: is a thyroid gland carcinoma
Evidence codes: ISO sequence orthology

Genes annotated directly (3):
- Sod2 (superoxide dismutase 2): ISO from CTD PMID:15887859
- Cbx7 (chromobox 7): ISO PMID:18701502; ISO PMID:19706751
- Mir21 (microRNA 21): ISO PMID:20956945
